Disease: schwannomatosis 1
Species: Drosophila melanogaster
Database: Alliance of Genome Resources disease annotations
Description: A schwannomatosis that has material basis in germline heterozygous mutation in the SMARCB1 gene on chromosome 22q11.23.
Identifier: DOID:0070480
Synonyms: SMARCB1-related schwannomatosis; SWN1; SWNTS1
Parent terms: is a schwannomatosis
Evidence codes: IEA electronic annotation

Associated genes (1):
- Snr1 (Snf5-related 1): implicated via orthology, IEA based on SMARCB1 (Hsa)
